# ZNF649 (zinc finger protein 649)

Organism: Homo sapiens
Source: ChEA3 tissue library, circulatory
Content: genes co-expressed with the factor in samples of this tissue

Co-expressed genes (300):
GPATCH2, FABP2, KLHL28, RP11-77H9.1, NMUR1, NEK5, ZNF624, RP11-819M15.2, AC009967.3, TTC33, GRM6, CIBAR1P2, FAM161A, DZANK1, CLNK, AC012454.4, HSH2D, ZNF836, ZNF571, AC136289.1, RAB2B, ZNF230, NR1I3, ZNF430, METTL4,
PCDHB16, MS4A2, FAM153CP, MTPAP, ZSCAN12, ZNF766, SDE2, LRG1, ING3, ZNF253, RP11-44D5.1, PACRGL, MTM1, MPP7, TNIP3, HDIP1, CFAP107, APOBEC3A, S1PR5, LINS1, RNF180, AL354828.1, AVIL, ZNF652, TSLIG2,
YIPF6, SOCS4, RHD, TEX14, RNF222, KLHL30, PRSS40A, CDH17, AC007679.4, PGCKA1, SRARP, HSPE1P10, ZNF721, ZNF17, ZNF595, RP11-211G3.2, FAM161B, CTXND1, CD160, RP11-709A23.2, H3P36, EMC3-AS1, DNASE1L3, APOBEC3G, HMGB1P19,
SMIM31, PDE6B, TPTE2P2, RP13-444K19.1, SKAP1, ATP1A4, GS1-124K5.2, MAP3K15, RLIG1, IZUMO1, METTL21EP, RPL39P28, RP11-333E13.4, ZNF658, ZNF799, FCF1P7, SLC26A8, RP11-102M11.1, MTND1P10, BROX, OR1AB1P, AS3MT, KBTBD7, CCDC158, GCNT3,
CTD-2509G16.1, CRLF2, ZKSCAN3, RPL35P6, ZNF569, SLC41A2, MYL10, PRLHR, ZNF286B, SPICE1, ZNF10, RP11-3K24.2, CYCSP30, CHN2, RP11-147I3.1, ZNF490, MOGAT3, TMPRSS11A, RPS15AP1, TBC1D27P, CCDC144CP, NPAP1P2, CEACAM4, RPL21P24, KLF2P1,
NKAPD1, FAM227B, KLF3P1, SMIM11P1, RPS19P1, RP11-741G21.1, CLPS, HIGD1AP3, SLC36A2, AC004920.2, H2BC2P, TCF7L2, RP11-420K14.1, RASAL1, RPL37P10, RP11-164O23.5, ANKRD45, OR2T11, VWA5B1, OR4F13P, SLC18A2, RP11-158I9.1, RP11-402P6.6, RP11-791G16.5, ELAC1,
RPS29P12, NCF1B, ZNF542P, RP11-622A1.1, CYCSP44, ZNF396, SLC19A4P, NLRP12, CTD-2057J6.2, GS1-115M3.4, AC006042.8, CCL8, CDH7, C1DP4, USP38, MARK2P4, HMGB3P18, TRAV5, COX6B1P3, ZNF345, HMGN2P9, FADS2B, AGGF1P6, SSX5, LAMTOR3P2,
HIGD1AP14, RP5-1000K24.2, GDF9, CEP83, RP11-331H13.1, CTD-3066C23.1, PTP4A1P5, RP11-618I10.3, RP6-22P16.1, RP11-704M14.2, AC074338.4, CYCSP28, MTCO3P8, RASSF6, COX11, SLC5A5, OR10AA1P, RP11-829H16.1, CYCSP1, FFAR1, NDUFS5P3, PRORSD1P, PYROXD1, SUGT1P2, AGGF1P9,
NDUFB9P1, DGKB, RPL31P9, ILDR1, MRPS18CP4, SYCP2, TRAJ32, ZNF41, SLC25A53, CTD-2309H9.4, DPPA5P1, C1GALT1P1, CARNMT1, RP3-477M7.5, RPL21P122, CACNA1A, RP11-268I9.4, CTD-2200P10.3, RP11-457M11.6, ZNG1E, FCGR1CP, EFCAB14P1, SPAG11B, ATF7IP2, PEAK3,
LEPROTL1, METTL14, RO60, RP11-446P9.1, RP11-68I18.2, RP11-190C22.1, NCMAP, SNRPEP5, RP11-159F24.2, OTUD3, RAMAC, SULT6B1, TMPOP1, SETP7, TMPRSS11CP, RP11-589N15.1, MTCO2P33, RP11-790I12.6, LAIR2, UBE2V1P3, ELOCP33, TMEM105, GARIN4, BCL2L15, ZC2HC1A,
RNF43, AL132640.1, GOLGA8F, XTBD1P2, ZAR1L, ZNF85, RPS26P43, TRAJ4, MTND2P12, SDR42E2, CTD-2353N24.1, RP11-63A23.2, ZDHHC11B, C1DP3, RP11-561N12.2, EIF4E2P2, FAM120AOS, TRAJ50, CST5, DNAJB7, RP11-271C24.3, PRDX1P1, PNLIPP1, TPSD1, RPS19P3,
CAPN12, NEURL1, RP11-1217F2.1, CTD-2647E9.1, LGALS7B, ZNF101, AP1AR, TENT5C, MED6, DCUN1D1, HIGD1AP12, HMGN2P34, IFITM8P, RFFL, GPATCH11P1, ZC3H12D, DIRC3, TMEM114, GBP6, RPSAP73, ZNF735, ACVR2B, GPR42, EMX1, MRPL40P1
